Organism: Homo sapiens
Source: Enrichr library Orphanet Augmented 2021
Set type: genes associated with a disease
Resource: http://www.orphadata.org/

Genes (101):
ABCA12, ADGRF4, AGR2, ALDH3B2, AP1M2, ATP2C2, BARX2, BICDL2, C1orf116, C1orf210, C6orf132, CALML5, CBLC, CD164L2, CDH1, CDH3, CHMP4C, CLCA2, CLDN4, CLDN8, DUOXA1, EHF, ELF3, ELF5, EPN3,
EPS8L1, ESRP1, ESRP2, EVPL, FOXN1, FUT3, FXYD3, GGT6, GJB3, GJB4, GJB5, GPR87, GRB7, GRHL1, GRHL2, GRHL3, HES2, IL36RN, IRF6, ITGB6, IVL, KLK11, KRT15, KRT16, KRT17,
KRT4, KRT6A, KRT6B, KRT78, LAD1, LY6D, MAB21L4, NECTIN4, OR7E91P, OVOL1, OVOL2, PKP1, PKP3, PLA2G4F, POF1B, POU2F3, PROM2, PRR15L, PRRG2, PRSS22, PRSS8, PSCA, RAB25, RBBP8NL, RHOV,
RNF223, S100A14, SACK1B, SCEL, SCNN1A, SCNN1B, SDR16C5, SERPINB13, SERPINB5, SFN, SLC6A14, SPRR1B, STAP2, SULT2B1, SYT8, TACSTD2, TMC4, TMEM184A, TMPRSS11E, TMPRSS4, TNS4, TRIM29, TSPAN1, VGLL1, VTCN1,
ZNF750

Gene list: Ectodermal dysplasia-syndactyly syndrome ORPHA:247820
